Set: NSMCE1
Species: Homo sapiens
Database: Enrichr library BioPlex 2017
Set type: proteins that physically interact with the named protein or belong to its complex
Resource: http://bioplex.hms.harvard.edu/

Genes (12):
SIMC1 SMC6 MAGEB10 SLF2 NSMCE3 SMC5 PMF1 EID3 NSMCE2 NSMCE4A ZNF597 STN1
